Organism: Drosophila melanogaster
Source: Alliance of Genome Resources curated wild-type expression

Genes expressed here (56):
- Acf (ATP-dependent chromatin assembly factor large subunit): (oogenesis, immunohistochemistry) PMID:26851213; (adult stage, immunohistochemistry) PMID:26851213
- AGO3 (Argonaute 3): (oogenesis, immunohistochemistry) PMID:21447556
- ALiX (ALG-2 interacting protein X): (oogenesis, immunohistochemistry) PMID:25635693; (adult stage, immunohistochemistry) PMID:25635693
- alpha-Spec (alpha Spectrin): (adult stage, immunohistochemistry) PMID:19850028; (oogenesis, immunohistochemistry) PMID:19850028
- alphaTub84B (alpha-Tubulin at 84B): (adult stage, in situ reporter) PMID:17672901
- arm (armadillo): (oogenesis, in situ reporter) PMID:9858703
- aub (aubergine): (oogenesis, immunohistochemistry) PMID:25908854; (adult stage, immunohistochemistry) PMID:25908854; 1 more
- bam (bag of marbles): (oogenesis, in situ reporter) PMID:21145463
- bgcn (benign gonial cell neoplasm): (adult stage, northern) PMID:10924476; (oogenesis, northern) PMID:10924476
- brat (brain tumor): (oogenesis, RNA in situ) PMID:21238926
- Capr (Caprin): (oogenesis, immunohistochemistry) PMID:22493746; (adult stage, immunohistochemistry) PMID:22493746
- CG6191 (uncharacterized protein): (oogenesis, in situ reporter) PMID:12324946; (adult stage, in situ reporter) PMID:12324946
- CG6340 (uncharacterized protein): (adult stage, in situ reporter) PMID:12324946; (oogenesis, in situ reporter) PMID:12324946
- cindr (CIN85 and CD2AP related): (oogenesis, immunohistochemistry) PMID:25635693; (adult stage, immunohistochemistry) PMID:25635693
- cup (cup): (adult stage, immunohistochemistry) PMID:19101615
- CycE (Cyclin E): (adult stage, immunohistochemistry) PMID:23293285; (oogenesis, immunohistochemistry) PMID:23293285
- D2hgdh (D-2-hydroxyglutaric acid dehydrogenase): (oogenesis, in situ reporter) PMID:12324946; (adult stage, in situ reporter) PMID:12324946
- Dad (Daughters against dpp): (oogenesis, in situ reporter) PMID:14973291
- dlg1 (discs large 1): (adult stage, immunohistochemistry) PMID:1651169; (oogenesis, immunohistochemistry) PMID:1651169
- dup (double parked): (oogenesis, immunohistochemistry) PMID:23293285; (adult stage, immunohistochemistry) PMID:23293285
- egg (eggless): (oogenesis, immunohistochemistry) PMID:17164421
- enc (encore): (oogenesis, immunohistochemistry) PMID:11044391; (adult stage, immunohistochemistry) PMID:11044391
- Fmr1 (Fragile X messenger ribonucleoprotein 1): (adult stage, immunohistochemistry) PMID:25908854; (oogenesis, immunohistochemistry) PMID:25908854
- ftz-f1 (ftz transcription factor 1): (pharate adult stage P14, immunohistochemistry) PMID:24611773; (oogenesis, immunohistochemistry) PMID:24611773
- how (held out wings): (oogenesis, immunohistochemistry) PMID:22163028
- Hsp83 (Heat shock protein 83): (adult stage, immunohistochemistry) PMID:19101615
- Khc (Kinesin heavy chain): (oogenesis, protein function) PMID:7922338; (adult stage, protein function) PMID:7922338; 1 more
- lili (lilipod): (oogenesis, in situ reporter) PMID:26512105
- Lis-1 (Lissencephaly-1): (adult stage, RNA in situ) PMID:10498683
- Mad (Mothers against dpp): (adult stage, immunohistochemistry) PMID:14973291
- mei-P26 (meiotic P26): (adult stage, immunohistochemistry) PMID:19952109; (oogenesis, immunohistochemistry) PMID:19952109; 1 more
- Mgstl (Microsomal glutathione S-transferase-like): (adult stage, in situ reporter) PMID:12324946; (oogenesis, in situ reporter) PMID:12324946
- Myc (Myc): (oogenesis, immunohistochemistry) PMID:19211674; (oogenesis, immunohistochemistry) PMID:18528333; 1 more
- nanos (nanos): (prepupal stage P4, in situ reporter) PMID:24658126; (pupal stage, in situ reporter) PMID:24658126; 36 more
- otu (ovarian tumor): (oogenesis, in situ reporter) PMID:14993189; (oogenesis, in situ reporter) PMID:9858703; 3 more
- ovo (ovo): (oogenesis, in situ reporter) PMID:7748792; (adult stage, in situ reporter) PMID:7748792; 3 more
- Pabp2 (Pabp2): (oogenesis, immunohistochemistry) PMID:10481015; (adult stage, immunohistochemistry) PMID:10481015
- papi (papi): (oogenesis, immunohistochemistry) PMID:21447556
- par-1 (par-1): (oogenesis, immunohistochemistry) PMID:12225669; (adult stage, immunohistochemistry) PMID:12225669
- PIG-T (Phosphatidylinositol glycan anchor biosynthesis class T): (oogenesis, in situ reporter) PMID:12324946; (adult stage, in situ reporter) PMID:12324946
- RapGAP1 (Rap GTPase activating protein 1): (oogenesis, in situ reporter) PMID:12324946; (adult stage, in situ reporter) PMID:12324946
- rdgB (retinal degeneration B): (adult stage, in situ reporter) PMID:12324946; (oogenesis, in situ reporter) PMID:12324946
- RecQ4 (RecQ4 helicase): (oogenesis stage S1, in situ reporter) PMID:18755177; (oogenesis stage S4, in situ reporter) PMID:18755177; 3 more
- scny (scrawny): (adult stage, in situ reporter) PMID:19039105; (adult stage, immunohistochemistry) PMID:19039105
- scra (scraps): (adult stage, immunohistochemistry) PMID:19850028; (oogenesis, immunohistochemistry) PMID:19850028
- shu (shutdown): (adult stage, immunohistochemistry) PMID:10978289
- sov (small ovary): (oogenesis, in situ reporter) PMID:31558581
- spn-E (spindle E): (oogenesis, northern) PMID:7590230; (adult stage, northern) PMID:7590230
- stau (staufen): (adult stage, RNA in situ) PMID:1712672; (oogenesis stage S3, RNA in situ) PMID:1712672; 1 more
- stwl (stonewall): (oogenesis, immunohistochemistry) PMID:8631271; (adult stage, immunohistochemistry) PMID:8631271
- su(Hw) (suppressor of Hairy wing): (oogenesis, immunohistochemistry) PMID:21651900
- Su(var)3-3 (Suppressor of variegation 3-3): (oogenesis, immunohistochemistry) PMID:21482791
- Sxl (Sex lethal): (oogenesis, immunohistochemistry) PMID:19237687
- Tab2 (TAK1-associated binding protein 2): (oogenesis, in situ reporter) PMID:12324946; (adult stage, in situ reporter) PMID:12324946
- Trf2 (TATA box binding protein-related factor 2): (oogenesis, immunohistochemistry) PMID:17015475
- vas (vasa): (oogenesis, protein expression) PMID:2384213; (oogenesis, immunohistochemistry) PMID:3052853; 4 more

Structure: female germline stem cell
Female germline cell and stem cell from which all other female germline cells develop. Each of its divisions gives rise to one cystoblast and one female germline stem cell.
Identifier: FBbt:00004873
Synonyms: female GSC; oogonial cell; oogonium
Parent terms: is a germline stem cell; part of germarium region 1
